PGBD5 (Homo sapiens): relations recorded in curated interaction databases

PGBD5 interacts with FTL (BioGRID) [PMID 33961781]; PIP5K1A (BioGRID) [PMID 33961781]; PIP5K1C (BioGRID) [PMID 35271311]; RABGGTB (IntAct/BioGRID) [PMID 26186194, 28514442, 33961781]; RMDN3 (BioGRID) [PMID 32877691]; VIRMA (BioGRID) [PMID 29507755].